ZNF550 (zinc finger protein 550)
Homo sapiens, ChEA3 tissue library, all tissues

Content: genes co-expressed with the factor in samples of this tissue

Co-expressed genes (300):
RP11-343C2.9, AGBL3, YTHDF3, AC007389.1, RP11-123K3.4, RP11-403I13.4, BTBD8, ZNF564, PLET1, BMS1P2, RP11-504P24.3, AC093642.5, GPR6, PARGP1, LDC1P, AC131097.4, VPS11, CTD-2547E10.6, SPTLC1P1, RP11-206L10.8, RP11-419C5.2, RP11-73E6.2, HERC2P4, SCAMP1, RP11-382B18.5,
ENPP7P4, RP11-508N22.9, RP11-23J9.7, ZNF518A, PDXDC2P, ISL1, AF011889.5, OR10R2, OR2C3, PDPR, TSC22D2, KRIT1, RP11-885B4.2, PRSS30P, CD99P1, PRR11, RP1-283E3.4, PPP1R2, JAKMIP2, RP11-81A22.5, DUS4L, ANKRD36B, SPMIP3, RP11-123C5.5, GOLGA8M,
BMS1P7, RAB28P5, DCLK3, CYP46A1, TRBV11-1, WFIKKN2, ANTXRLP1, AC108448.2, RP11-507K13.6, LINC00933, AC004381.8, ARL14EP, RP11-34P1.4, AC027682.1, RP11-586E1.1, ATXN2, ZNF667, RPS4XP5, ANKRD18EP, DEFB109D, GFOD3P, SLC30A5, PCDHB14, RP11-552O4.2, NPFFR1,
ADAM32, LA16C-17H1.3, DCP1A, MRPS31P5, CTD-2313N18.7, RP11-574E24.3, ZNF512, RP4-657E11.10, RP11-574M7.1, RP11-91P24.1, MIPEPP3, BMS1P3, RP3-455J7.3, BMS1P4, MBL1P, NUDT9, RP5-937E21.8, NFATC3, IQCF3, SMURF2P1, RP11-2C24.5, RP11-201K10.3, LRRC49, CSPG4P11, TCEANC,
ZNF839, PRIM2, RP11-252A24.2, XX-FW81066F1.2, RP11-458D21.5, DET1, RP11-1221G12.2, RP11-381O7.3, KBTBD6, KIZ, RP11-402P6.9, PTGES3L, PTCHD3P1, IFNL1, RP11-106M3.2, RP11-248C1.3, RP11-505K9.4, ZNF791, LRIG2, ZNF154, CR848007.2, ZNF785, CHFR, HAPSTR1, RP11-17M15.2,
ZBTB45P1, CHMP4A, AC005779.2, AC243587.1, HMGN2P5, RP11-213G2.1, TPTE2P2, RP11-1223D19.2, STRIP1, RP11-111F5.5, OR11A1, PHTF1, LDHAL6CP, SUGT1P3, ZNF549, NBPF1, RP4-673D20.3, ADRB3, ABC7-42404400C24.1, IZUMO2, TCF23, CCNH, GAPDHS, MRPS31P4, LMOD1,
RP11-163E9.1, ZNF675, GPR79P, FAM220CP, CSPG4P10, CDK13, TRIM73, PCBP2, RP11-60E8.4, NYAP2, ZNF654, FRG1HP, AC090958.5, SERTM2, ZNF382, ZNF713, SZT2, BTN2A3P, AAMDC, CCDC171, WFDC11, LINC00674, RNASE4, PPP2R2D, ZNF224,
SDHAP1, ASB4, AC010547.9, BMS1P1, RP11-583F2.1, R3HDM2, RP11-749H20.3, RP3-465N24.5, ZNF529, ZNF442, GAN, RP11-762H8.2, RP11-141C7.5, P2RY14, RALGPS1, FAM238A, ZNF850, TRO, CLSTN2, GAD1, TRAPPC3L, ZNF559-ZNF177, AC009487.6, RP11-177B4.1, NREP,
ATF7IP, RP1-190J20.2, SUZ12P1, RP11-447L10.1, SCN1A, CEP192, ASRGL1, RP5-994D16.12, CSPG4P5, SLC14A2, ZNF280D, ZNRF2P2, RP11-52B19.10, RP11-96C23.11, CTD-3006G17.2, RP11-311P8.2, RP11-303G3.6, CSPG4P13, RP11-495P10.10, AC007326.1, ARID4B, SPDYE2, RP11-436J20.1, POLR1HASP, PCDHA4,
DOCK8-AS1, AC083899.1, RP11-403I13.9, AC006116.20, PCBP2P1, PCBP3, TCTN2, RP11-73B2.6, CEP164P1, SSPN, H3-3B, AP4B1, ZNF420, AC096579.13, ZNF74, PCNPP1, AL049794.1, ZNF773, ABRAXAS1, RP11-697N18.3, PAIP2, ZNF383, FER1L5, RP11-141C7.2, H2BC20P,
DNAJB14, AC008132.13, RP11-15B24.5, ZC3H10, BP-2171C21.2, RP11-483G21.3, ZNF726, ANKRD62P1, ACR, PNPLA8, AC074141.3, ZNF431, C2orf92, ZNF829, ALX3, KLHL7, AC156455.2, DNTTIP2, RNF2P1, PKD1L2, COL6A4P2, RP11-50E11.2, ETF1P2, XAGE5, CPM,
ZNF880, PMCHL1, DEFB109A, ERVK3-1, GSTT4, CPN2, AGAP7P, ZNF611, PHAF1, OR1R1, CHTOP, ATOH7, C17orf75, ZNF793, AC010886.2, CXADRP1, ABO, ANKRD36, USP33, RIOX1, DHPS, RP11-566K19.12, RP11-369J21.13, RP11-64D22.1, CWF19L1
